GPI-anchor transamidase activity
Rattus norvegicus, Gene Ontology annotations

Catalysis of the formation of the linkage between a protein and a glycosylphosphatidylinositol anchor. The reaction probably occurs by subjecting a peptide bond to nucleophilic attack by the amino group of ethanolamine-GPI, transferring the protein from a signal peptide to the GPI anchor.

Identifier: GO:0003923
Parent terms: is a cysteine-type endopeptidase activity; is a transferase activity, transferring nitrogenous groups
Aspect: molecular function
Evidence codes: IEA electronic annotation; ISO sequence orthology; TAS traceable author statement

Genes annotated directly (2):
- Gpaa1 (glycosylphosphatidylinositol anchor attachment 1): enables, TAS PMID:10702226
- Pigk (phosphatidylinositol glycan anchor biosynthesis, class K): enables, IEA; ISO
